regulation of exocytosis
Drosophila melanogaster, Gene Ontology annotations

Any process that modulates the frequency, rate or extent of exocytosis.

Identifier: GO:0017157
Parent terms: is a regulation of vesicle-mediated transport; is a regulation of secretion by cell
Regulates: regulates exocytosis
Child terms with annotated genes: negative regulation of exocytosis (3); positive regulation of exocytosis (7); regulation of regulated secretory pathway (17)
Aspect: biological process
Evidence codes: IBA biological aspect of ancestor; ISS sequence or structural similarity

Genes annotated directly (2):
- Rab26 (Rab26): involved in, ISS; IBA
- Septin4 (Septin 4): involved in, IBA

Further genes annotated to more specific terms (20):
Sytbeta, Rab27, Fife, corn, Rab3GAP1, NFAT, Syt4, BicD, hob, Sytalpha, GABA-B-R2, Syt12, mop, Rim, Rap1, Rph, Syt7, Syt1, Cadps, jar
